Organism: Homo sapiens
Source: Gene Ontology annotations
Aspect: molecular function
Evidence codes: IDA direct assay; IEA electronic annotation; NAS non-traceable author statement

Genes annotated directly (2):
- USP25: enables, NAS (has input CD3G) PMID:22590560
- USP50: enables, IDA PMID:28094437; IEA

Genes annotated directly: enables, IEA (6):
USP19, USP2, USP21, USP31, USP43, ZUP1

Shown not to apply (1):
- OTULINL (OTU deubiquitinase with linear linkage specificity like): enables, IDA PMID:31056421

Further genes annotated to more specific terms (120):
ATXN3, ATXN3L, BAP1, BRCC3, COPS4, COPS5, CYLD, DESI1, DESI2, EIF3F, EIF3H, HINT1, JOSD1, JOSD2, MINDY1, MINDY2, MINDY3, MINDY4, MINDY4B, MPND, MYSM1, OTUB1, OTUB2, OTUD1, OTUD3,
OTUD4, OTUD5, OTUD6A, OTUD6B, OTUD7A, OTUD7B, OTULIN, PSMD14, SENP1, SENP2, SENP3, SENP5, SENP6, SENP7, SENP8, STAMBP, STAMBPL1, TANK, TNFAIP3, UCHL1, UCHL3, UCHL5, UFD1, UFSP1, UFSP2,
USP1, USP10, USP11, USP12, USP13, USP14, USP15, USP16, USP17L1, USP17L10, USP17L11, USP17L12, USP17L13, USP17L15, USP17L17, USP17L18, USP17L19, USP17L2, USP17L20, USP17L21, USP17L22, USP17L23, USP17L24, USP17L3, USP17L4,
USP17L5, USP17L6P, USP17L7, USP17L8, USP18, USP20, USP22, USP24, USP26, USP27X, USP28, USP29, USP3, USP30, USP32, USP33, USP34, USP35, USP36, USP37, USP38, USP39, USP4, USP40, USP42,
USP44, USP45, USP46, USP47, USP48, USP49, USP5, USP51, USP53, USP54, USP6, USP7, USP8, USP9X, USP9Y, USPL1, VCPIP1, YOD1, ZC3H12A, ZRANB1

GO term: ubiquitin-like protein peptidase activity
An isopeptidase activity that cleaves ubiquitin or ubiquitin-like proteins (ULP; e.g. ATG8, ISG15, NEDD8, SUMO) from target proteins.
Identifier: GO:0019783
Synonyms: small conjugating protein-specific isopeptidase activity; small conjugating protein-specific protease activity; ubiquitin-like hydrolase activity; ubiquitin-like protein-specific isopeptidase activity; ubiquitin-like protein-specific protease activity; ubiquitinyl-like hydrolase activity
Parent terms: is a peptidase activity
Child terms with annotated genes: deSUMOylase activity (7); deNEDDylase activity (6); ISG15-specific peptidase activity (2); ubiquitin-like protein-specific endopeptidase activity (5); deUFMylase activity (2); deubiquitinase activity (116)
